store-operated calcium channel activity
Canis lupus familiaris, Gene Ontology annotations

A ligand-gated ion channel activity which transports calcium in response to emptying of intracellular calcium stores.

Identifier: GO:0015279
Parent terms: is a calcium channel activity
Aspect: molecular function
Evidence codes: IBA biological aspect of ancestor; IEA electronic annotation

Genes annotated directly (2):
- TRPC3 (transient receptor potential cation channel subfamily C member 3): enables, IEA
- TRPC1 (transient receptor potential cation channel subfamily C member 1): enables, IEA

Genes annotated directly: enables, IBA; IEA (8):
- TRPC5 (transient receptor potential cation channel subfamily C member 5)
- ORAI1 (ORAI calcium release-activated calcium modulator 1)
- TRPC6 (transient receptor potential cation channel subfamily C member 6)
- ORAI2 (ORAI calcium release-activated calcium modulator 2)
- ORAI3 (ORAI calcium release-activated calcium modulator 3)
- TRPC7 (transient receptor potential cation channel subfamily C member 7)
- TRPC2 (transient receptor potential cation channel subfamily C member 2)
- TRPC4 (transient receptor potential cation channel subfamily C member 4)
